ICD10:K59
Homo sapiens, DISEASES (Jensen lab), knowledge channel; confidence from 1 to 5

Genes annotated directly (2):
- SAA1 (serum amyloid A1): confidence 3, AmyCo
- SAA2 (serum amyloid A2): confidence 3, AmyCo

Genes annotated directly: confidence 5, MedlinePlus (33):
- ABCB1 (ATP binding cassette subfamily B member 1)
- ABCG5 (ATP binding cassette subfamily G member 5)
- ABCG8 (ATP binding cassette subfamily G member 8)
- ACTG2 (actin gamma 2, smooth muscle)
- APC (APC regulator of Wnt signaling pathway)
- ATG16L1 (autophagy related 16 like 1)
- FLNA (filamin A)
- HLA-DRB1 (major histocompatibility complex, class II, DR beta 1)
- IL10 (interleukin 10)
- IL10RA (interleukin 10 receptor subunit alpha)
- IL10RB (interleukin 10 receptor subunit beta)
- IL12B (interleukin 12B)
- IL23R (interleukin 23 receptor)
- IRF5 (interferon regulatory factor 5)
- IRGM (immunity related GTPase M)
- JAK2 (Janus kinase 2)
- LMOD1 (leiomodin 1)
- LRRK2 (leucine rich repeat kinase 2)
- MUC2 (mucin 2, oligomeric mucus/gel-forming)
- MUTYH (mutY DNA glycosylase)
- MYH11 (myosin heavy chain 11)
- MYLK (myosin light chain kinase)
- NOD2 (nucleotide binding oligomerization domain containing 2)
- NRG1 (neuregulin 1)
- NRG3 (neuregulin 3)
- PTPN2 (protein tyrosine phosphatase non-receptor type 2)
- SEMA3C (semaphorin 3C)
- SEMA3D (semaphorin 3D)
- SLC22A4 (solute carrier family 22 member 4)
- SLC22A5 (solute carrier family 22 member 5)
- STAT3 (signal transducer and activator of transcription 3)
- STK11 (serine/threonine kinase 11)
- TYK2 (tyrosine kinase 2)

Genes annotated directly: confidence 5, MedlinePlus | confidence 4, UniProtKB-KW (6):
- EDN3 (endothelin 3)
- EDNRB (endothelin receptor type B)
- GDNF (glial cell derived neurotrophic factor)
- NRTN (neurturin)
- RET (ret proto-oncogene)
- SOX10 (SRY-box transcription factor 10)

Genes annotated directly: confidence 4, UniProtKB-KW (4):
ECE1, KIFBP, L1CAM, ZEB2
